Organism: Gallus gallus
Source: Gene Ontology annotations
Aspect: biological process
Evidence codes: IEA electronic annotation

Genes annotated directly (1):
- UXS1 (UDP-glucuronate decarboxylase 1): involved in, IEA

GO term: UDP-D-xylose biosynthetic process
The chemical reactions and pathways resulting in the formation of UDP-D-xylose, uridinediphosphoxylose, a substance composed of xylose in glycosidic linkage with uridine diphosphate.
Identifier: GO:0033320
Synonyms: UDP-D-xylose anabolism; UDP-D-xylose biosynthesis; UDP-D-xylose formation; UDP-D-xylose synthesis
Parent terms: is a nucleotide-sugar biosynthetic process; is a UDP-D-xylose metabolic process
